# crossed form four-way junction DNA binding

Organism: Schizosaccharomyces pombe
Source: Gene Ontology annotations
Aspect: molecular function
Evidence codes: IBA biological aspect of ancestor; IDA direct assay

Binding to a DNA segment containing the crossed form of a four-way junction, also known as a Holliday junction, a structure where two DNA double strands are held together by reciprocal exchange of two of the four strands, one strand each from the two original helices. The crossed form of a four-way junction cannot be diagrammed without any of the strands crossing over, and instead contains a single crossover between two of the strands.

Genes annotated directly (1):
- cce1 (cruciform cutting endonuclease Cce1): enables, IDA PMID:9325108; IBA

Identifier: GO:0000402
Synonyms: crossed form Holliday junction binding
Parent terms: is a four-way junction DNA binding
